Organism: Rattus norvegicus
Source: Rat Genome Database disease ontology annotations
Evidence codes: ISO sequence orthology; ISS sequence or structural similarity

Genes annotated directly (1):
- Mypn (myopalladin): ISO from OMIM; ISO from ClinVar PMID:17576681; ISS from MouseDO

Disease: nemaline myopathy 11
A nemaline myopathy characterized by onset of slowly progressive muscle weakness in the first decade of life that has material basis in homozygous or compound heterozygous mutation in the MYPN gene on chromosome 10q21.
Identifier: DOID:0110933
Synonyms: CMYO24; CMYP4; congenital myopathy 24; MYPN-related myopathy; NEM11; nemaline myopathy 11, autosomal recessive
Parent terms: is a autosomal recessive disease; is a nemaline myopathy
